Organism: Homo sapiens
Source: GenCC gene-disease validity submissions

Genes (1):
- ATP6AP2 (ATPase H+ transporting accessory protein 2): definitive (x-linked, ClinGen) PMID:15746149 PMID:23595882

Disease: ATP6AP2-related disorder
Identifier: MONDO:0100146
